GOBP_NEGATIVE_REGULATION_OF_VOLTAGE_GATED_POTASSIUM_CHANNEL_ACTIVITY
Mus musculus, MSigDB 2026.2.Mm, GO biological process

negative regulation of voltage-gated potassium channel activity

Exact source: GO:1903817

Members (9):
Ank3, Kcnab1, Kcne1, Kcne2, Kcne3, Kcnq1, Kcnrg, Mtnr1b, Snx27
